peptidyl-threonine autophosphorylation (GO:1990443)
Homo sapiens, miEAA, GO Annotations indirect mature

microRNAs (29):
- hsa-miR-1251-3p
- hsa-miR-1275
- hsa-miR-149-3p
- hsa-miR-302c-3p
- hsa-miR-3665
- hsa-miR-4447
- hsa-miR-4472
- hsa-miR-4525
- hsa-miR-4534
- hsa-miR-4665-5p
- hsa-miR-4688
- hsa-miR-4723-5p
- hsa-miR-4728-5p
- hsa-miR-4736
- hsa-miR-486-3p
- hsa-miR-5010-5p
- hsa-miR-505-5p
- hsa-miR-520f-3p
- hsa-miR-5698
- hsa-miR-625-5p
- hsa-miR-6721-5p
- hsa-miR-6743-5p
- hsa-miR-6785-5p
- hsa-miR-6825-5p
- hsa-miR-6870-5p
- hsa-miR-6883-5p
- hsa-miR-7111-5p
- hsa-miR-8082
- hsa-miR-92a-2-5p
